# absent pancreatic acinar cell zymogen granule

Organism: Mus musculus
Source: Mouse Genome Informatics, Mammalian Phenotype annotations of single-gene genotypes

absence of a membrane-bounded, cytoplasmic secretory granule found in pancreatic acinar cells and contains inactive digestive enzyme precursors

Genes whose perturbation gives this phenotype (2):
- Sec23b (SEC23 homolog B, COPII coat complex component): Sec23b<Gt(AD0407)Wtsi>/Sec23b<Gt(AD0407)Wtsi> PMID:22745161
- Rhbdf1 (rhomboid 5 homolog 1): Rhbdf1<tm1.1Mfm>/Rhbdf1<tm1.1Mfm> PMID:23969955

Identifier: MP:0009162
Parent terms: is a abnormal pancreatic acinar cell zymogen granule morphology
